PNKD (Homo sapiens): relations recorded in curated interaction databases

PNKD interacts with ACADM (IntAct/BioGRID) [PMID 30021884]; ADD1 (BioGRID) [PMID 33961781]; ADD2 (BioGRID) [PMID 33961781]; ALDH3B2 (BioGRID) [PMID 33961781]; AP1B1 (IntAct/BioGRID) [PMID 26186194, 28514442]; APP (BioGRID) [PMID 21244100, 21832049]; ARFGEF3 (IntAct/BioGRID) [PMID 26186194, 28514442]; ARL14EP (IntAct/BioGRID) [PMID 26186194, 28514442]; ARL2BP (IntAct/BioGRID) [PMID 26186194, 28514442]; ARMC6 (IntAct/BioGRID) [PMID 26496610]; ARMCX3 (IntAct/BioGRID) [PMID 26186194, 28514442]; ARPC1B (HPRD) [PMID 15188056]; ASAH1 (IntAct/BioGRID) [PMID 26186194, 28514442]; ATRIP (IntAct/BioGRID) [PMID 26186194, 28514442]; BTAF1 (BioGRID) [PMID 26186194]; CAMK1 (IntAct/BioGRID) [PMID 26186194, 28514442]; CCNF (BioGRID) [PMID 33729478]; CETN3 (IntAct/BioGRID) [PMID 26186194, 28514442]; CIP2A (IntAct/BioGRID) [PMID 26186194, 28514442]; COA3 (IntAct) [PMID 23260140]; COX4I1 (IntAct) [PMID 23260140]; COX5A (IntAct) [PMID 23260140]; COX6B1 (IntAct) [PMID 23260140]; COX6C (IntAct) [PMID 23260140]; COX7A2 (IntAct) [PMID 23260140].
PNKD interacts with COX7B (IntAct) [PMID 23260140]; DCAF11 (IntAct/BioGRID) [PMID 26186194, 28514442]; DCAF7 (BioGRID) [PMID 33961781]; DCUN1D5 (IntAct/BioGRID) [PMID 26186194, 28514442]; DDX39A (BioGRID) [PMID 32393512]; DIAPH3 (IntAct/BioGRID) [PMID 26186194, 28514442]; DICER1 (IntAct/BioGRID) [PMID 26186194, 28514442]; DYM (IntAct/BioGRID) [PMID 26186194, 28514442]; ECD (IntAct/BioGRID) [PMID 26186194, 28514442]; EGLN3 (BioGRID) [PMID 26972000]; EIF2B2 (BioGRID) [PMID 26186194]; EIF2B3 (BioGRID) [PMID 26186194]; EIF2B4 (IntAct/BioGRID) [PMID 26186194, 28514442]; EIF2B5 (BioGRID) [PMID 26186194]; EIF3J (IntAct/BioGRID) [PMID 26186194, 28514442]; EIF4G3 (IntAct/BioGRID) [PMID 26186194, 28514442]; ENO3 (HPRD) [PMID 15188056]; ESPN (BioGRID) [PMID 33961781]; ESR1 (IntAct/BioGRID) [PMID 31527615]; ESR2 (BioGRID) [PMID 29509190]; EXOC5 (IntAct/BioGRID) [PMID 26186194, 28514442]; EXOC7 (IntAct/BioGRID) [PMID 26186194, 28514442]; EYA2 (BioGRID) [PMID 27432908]; FARP2 (IntAct/BioGRID) [PMID 32203420]; FBXO30 (IntAct/BioGRID) [PMID 26186194, 28514442].
PNKD interacts with FDFT1 (BioGRID) [PMID 26186194]; FHIP2A (IntAct/BioGRID) [PMID 28514442]; GBF1 (IntAct/BioGRID) [PMID 26186194, 28514442]; GEMIN2 (IntAct/BioGRID) [PMID 26186194, 28514442]; GMNN (IntAct/BioGRID) [PMID 26186194, 28514442]; GOLPH3 (IntAct/BioGRID) [PMID 26186194, 28514442]; GOLPH3L (IntAct/BioGRID) [PMID 26186194, 28514442]; GON4L (IntAct/BioGRID) [PMID 26186194, 28514442]; GREB1 (BioGRID) [PMID 33961781]; GREB1L (BioGRID) [PMID 33961781]; HAUS7 (IntAct/BioGRID) [PMID 26186194, 28514442]; HEATR3 (IntAct/BioGRID) [PMID 26186194, 28514442]; HIF1AN (BioGRID) [PMID 26972000]; HOOK2 (IntAct/BioGRID) [PMID 26186194, 28514442]; ILK (IntAct/BioGRID) [PMID 23455922]; INIP (IntAct/BioGRID) [PMID 26186194, 28514442]; INTS3 (IntAct/BioGRID) [PMID 26186194, 28514442]; IPO11 (IntAct/BioGRID) [PMID 26186194, 28514442]; IPO7 (IntAct/BioGRID) [PMID 26186194, 28514442]; IPO8 (IntAct/BioGRID) [PMID 26186194, 28514442]; IPO9 (IntAct/BioGRID) [PMID 26186194, 28514442]; KCTD9 (IntAct/BioGRID) [PMID 25416956]; KIF14 (IntAct/BioGRID) [PMID 26186194, 28514442]; KIF23 (BioGRID) [PMID 31586073]; KIFBP (IntAct/BioGRID) [PMID 26186194, 28514442].
PNKD interacts with KLF11 (IntAct) [PMID 32814053]; KLHL22 (BioGRID) [PMID 33961781]; LRPPRC (BioGRID) [PMID 33961781]; LSS (IntAct/BioGRID) [PMID 26186194, 28514442, 33961781]; MAD2L2 (IntAct/BioGRID) [PMID 29656893]; MAGEA11 (IntAct/BioGRID/HPRD) [PMID 16189514, 25416956, 25910212, 31515488]; MAPK3 (IntAct/BioGRID) [PMID 25066297, 26186194]; MAPK6 (BioGRID) [PMID 26972000]; MIGA1 (IntAct/BioGRID) [PMID 26186194, 28514442]; MLXIP (IntAct/BioGRID) [PMID 26186194, 28514442]; MT-CO2 (IntAct) [PMID 23260140]; MT-CO3 (IntAct) [PMID 23260140]; NCAPD2 (IntAct/BioGRID) [PMID 26186194, 28514442]; NCAPD3 (BioGRID) [PMID 26186194]; NCAPH2 (BioGRID) [PMID 26186194]; NCSTN (IntAct/BioGRID) [PMID 26496610]; NDUFA4 (IntAct) [PMID 23260140]; NEURL4 (IntAct) [PMID 29426014]; NPC1 (BioGRID) [PMID 33144569]; NR6A1 (BioGRID) [PMID 33961781]; NUP107 (BioGRID) [PMID 26186194]; NUP160 (BioGRID) [PMID 26186194]; NUP37 (BioGRID) [PMID 26186194]; NUP58 (IntAct) [PMID 32814053]; NUP85 (IntAct/BioGRID) [PMID 26186194, 28514442].
PNKD interacts with NUP98 (IntAct/BioGRID) [PMID 26186194, 28514442]; OTUB1 (IntAct/BioGRID) [PMID 26752685]; PAK1 (IntAct) [PMID 32814053]; PBXIP1 (IntAct/BioGRID) [PMID 26186194, 28514442, 33961781]; PEX19 (IntAct/BioGRID) [PMID 26186194, 28514442]; PHB1 (BioGRID) [PMID 27025967]; PJA1 (BioGRID) [PMID 26186194]; PLEKHA4 (BioGRID) [PMID 31091453]; PPARGC1B (IntAct/BioGRID) [PMID 26186194, 28514442]; PPFIBP1 (IntAct/BioGRID) [PMID 26186194, 28514442]; PPIB (IntAct/BioGRID) [PMID 30021884]; PPP4R3B (IntAct/BioGRID) [PMID 26186194, 28514442]; PPP6R1 (IntAct/BioGRID) [PMID 26186194, 28514442]; PPP6R2 (BioGRID) [PMID 26186194]; PRMT9 (IntAct/BioGRID) [PMID 26186194, 28514442, 33961781]; RADIL (IntAct/BioGRID) [PMID 26186194, 28514442]; RAMP3 (BioGRID) [PMID 33961781]; RANBP6 (IntAct/BioGRID) [PMID 26186194, 28514442]; RIPK4 (IntAct/BioGRID) [PMID 26972000]; RNF31 (BioGRID) [PMID 27545878]; RRP1 (IntAct/BioGRID) [PMID 26186194, 28514442]; RTF2 (BioGRID) [PMID 26186194]; S100A9 (IntAct) [PMID 28152021]; SAAL1 (IntAct/BioGRID) [PMID 26186194, 28514442]; SCARB2 (IntAct/BioGRID) [PMID 26496610].
PNKD interacts with SCO1 (IntAct) [PMID 23260140]; SETX (IntAct/BioGRID) [PMID 26186194, 28514442]; SFXN1 (BioGRID) [PMID 34079125]; SLC25A13 (IntAct) [PMID 23260140]; STAG1 (IntAct/BioGRID) [PMID 26186194, 28514442]; STAG2 (IntAct/BioGRID) [PMID 26186194, 28514442]; STOM (BioGRID) [PMID 26186194]; TAF12 (IntAct/BioGRID) [PMID 26186194, 28514442]; TARBP2 (IntAct/BioGRID) [PMID 26186194, 28514442]; TBC1D15 (IntAct/BioGRID) [PMID 26186194, 28514442]; TBC1D5 (BioGRID) [PMID 33961781]; TFIP11 (IntAct/BioGRID) [PMID 26186194, 28514442]; TIMM10 (BioGRID) [PMID 33961781]; TIMM10B (BioGRID) [PMID 33961781]; TNPO2 (IntAct/BioGRID) [PMID 26186194, 28514442]; TSC2 (IntAct/BioGRID) [PMID 26186194, 28514442]; TUBB (BioGRID) [PMID 20360068]; TUBB2A (BioGRID) [PMID 33961781]; UBR3 (BioGRID) [PMID 33961781]; VPS8 (IntAct/BioGRID) [PMID 26186194, 28514442]; XPO4 (IntAct/BioGRID) [PMID 26186194, 28514442]; ZRANB1 (BioGRID) [PMID 35944360].